Organism: Homo sapiens
Source: Enrichr library lncHUB lncRNA Co-Expression
Set type: genes whose expression correlates most with the named gene across public RNA-seq samples
Resource: https://amp.pharm.mssm.edu/lnchub/

Genes (100):
- ABCC4 (ATP binding cassette subfamily C member 4 (PEL blood group))
- ABHD12 (abhydrolase domain containing 12, lysophospholipase)
- ADIRF (adipogenesis regulatory factor)
- ADRB1 (adrenoceptor beta 1)
- ANO7 (anoctamin 7)
- ARHGAP6 (Rho GTPase activating protein 6)
- ATP1A4 (ATPase Na+/K+ transporting subunit alpha 4)
- ATP6V1G1 (ATPase H+ transporting V1 subunit G1)
- BCAT2 (branched chain amino acid transaminase 2)
- BEND4 (BEN domain containing 4)
- C19orf48P (chromosome 19 open reading frame 48, pseudogene)
- CAB39L (calcium binding protein 39 like)
- CAMKK2 (calcium/calmodulin dependent protein kinase kinase 2)
- CCDC183 (coiled-coil domain containing 183)
- CDK19 (cyclin dependent kinase 19)
- CHRNA2 (cholinergic receptor nicotinic alpha 2 subunit)
- CPNE4 (copine 4)
- CREB3L4 (cAMP responsive element binding protein 3 like 4)
- DHRS7 (dehydrogenase/reductase 7)
- FAAH (fatty acid amide hydrolase)
- FAM174B (family with sequence similarity 174 member B)
- GATA2 (GATA binding protein 2)
- GDPD3 (glycerophosphodiester phosphodiesterase domain containing 3)
- GNL3 (G protein nucleolar 3)
- H2BC21 (H2B clustered histone 21)
- HOXB13 (homeobox B13)
- KLK3 (kallikrein related peptidase 3)
- KLK4 (kallikrein related peptidase 4)
- MESP1 (mesoderm posterior bHLH transcription factor 1)
- MTARC1 (mitochondrial amidoxime reducing component 1)
- MTREX (Mtr4 exosome RNA helicase)
- NEDD4L (NEDD4 like E3 ubiquitin protein ligase)
- NKX3-1 (NK3 homeobox 1)
- NUDT4 (nudix hydrolase 4)
- OR13A1 (olfactory receptor family 13 subfamily A member 1)
- PABPC1L2A (poly(A) binding protein cytoplasmic 1 like 2A)
- PABPC1L2B (poly(A) binding protein cytoplasmic 1 like 2B)
- PDE9A (phosphodiesterase 9A)
- PHLDB3 (pleckstrin homology like domain family B member 3)
- PICK1 (protein interacting with PRKCA 1)
- PIGH (phosphatidylinositol glycan anchor biosynthesis class H)
- PLA2G2F (phospholipase A2 group IIF)
- PLPP1 (phospholipid phosphatase 1)
- PNPLA7 (patatin like domain 7, lysophospholipase)
- PPP2R2D (protein phosphatase 2 regulatory subunit Bdelta)
- PPP3CA (protein phosphatase 3 catalytic subunit alpha)
- PRAC1 (PRAC1 small nuclear protein)
- PRAC2 (PRAC2 small nuclear protein)
- RABEP2 (rabaptin, RAB GTPase binding effector protein 2)
- RWDD2A (RWD domain containing 2A)
- SEC22C (SEC22 homolog C, vesicle trafficking protein)
- SH3GLB2 (SH3 domain containing GRB2 like, endophilin B2)
- SIM2 (SIM bHLH transcription factor 2)
- SLC30A4 (solute carrier family 30 member 4)
- SLC36A1 (solute carrier family 36 member 1)
- SLC45A3 (solute carrier family 45 member 3)
- SNCG (synuclein gamma)
- SNX31 (sorting nexin 31)
- SPDEF (SAM pointed domain containing ETS transcription factor)
- SS18L2 (SS18 like 2)
- STEAP1 (STEAP family member 1)
- STEAP2 (STEAP2 metalloreductase)
- SYTL1 (synaptotagmin like 1)
- TAC3 (tachykinin precursor 3)
- TBC1D3 (TBC1 domain family member 3)
- TBC1D3C (TBC1 domain family member 3C)
- TBC1D3F (TBC1 domain family member 3F)
- TBC1D3H (TBC1 domain family member 3H)
- TBC1D3I (TBC1 domain family member 3I)
- TESK2 (testis associated actin remodelling kinase 2)
- TEX13D (TEX13 family member D)
- TMCO4 (transmembrane and coiled-coil domains 4)
- TMEM184A (transmembrane protein 184A)
- TMPRSS2 (transmembrane serine protease 2)
- TMSB15A (thymosin beta 15A)
- TRIM36 (tripartite motif containing 36)
- TRIM49D1 (tripartite motif containing 49D1)
- TRIM49D2 (tripartite motif containing 49D2)
- TRPM4 (transient receptor potential cation channel subfamily M member 4)
- TRPM8 (transient receptor potential cation channel subfamily M member 8)
- TRPV6 (transient receptor potential cation channel subfamily V member 6)
- TUT7 (terminal uridylyl transferase 7)
- UPK1A (uroplakin 1A)
- UPK2 (uroplakin 2)
- UPK3A (uroplakin 3A)
- ZNF350 (zinc finger protein 350)
- ZNF432 (zinc finger protein 432)
- ZNF44 (zinc finger protein 44)
- ZNF577 (zinc finger protein 577)
- ZNF613 (zinc finger protein 613)
- ZNF614 (zinc finger protein 614)
- ZNF615 (zinc finger protein 615)
- ZNF626 (zinc finger protein 626)
- ZNF649 (zinc finger protein 649)
- ZNF761 (zinc finger protein 761)
- ZNF813 (zinc finger protein 813)
- ZNF816-ZNF321P (ZNF816-ZNF321P readthrough)
- ZNF841 (zinc finger protein 841)
- ZNF888 (zinc finger protein 888)
- ZSCAN4 (zinc finger and SCAN domain containing 4)

Gene list: ZNF350-AS1
